microRNA set: PBOV1
Species: Homo sapiens
Database: miEAA, miRTarBase mature

microRNAs (22):
- hsa-miR-1224-3p
- hsa-miR-125a-3p
- hsa-miR-129-5p
- hsa-miR-1306-5p
- hsa-miR-2113
- hsa-miR-3155a
- hsa-miR-3155b
- hsa-miR-3663-5p
- hsa-miR-3934-5p
- hsa-miR-411-5p
- hsa-miR-4735-5p
- hsa-miR-4775
- hsa-miR-484
- hsa-miR-5010-3p
- hsa-miR-590-3p
- hsa-miR-6131
- hsa-miR-640
- hsa-miR-6801-5p
- hsa-miR-6832-5p
- hsa-miR-6843-3p
- hsa-miR-6848-3p
- hsa-miR-764
